Set: MP_MISALIGNED_STERNEBRAE
Species: Mus musculus
Database: MSigDB 2026.2.Mm, Mammalian Phenotype Ontology
Description: abnormal alignment of the sternebrae along the ventral midline
Exact source: MP:0012285

Members (5):
- Cplane1 (ciliogenesis and planar polarity effector 1)
- Hoxb2 (homeobox B2)
- Ift27 (intraflagellar transport 27)
- Pcnt (pericentrin (kendrin))
- Prickle1 (prickle planar cell polarity protein 1)
